Organism: Drosophila melanogaster
Source: FlyBase gene groups

Guanylate cyclases (GC) (13):
- CG10738 (uncharacterized protein)
- CG31183 (uncharacterized protein)
- CG3216 (uncharacterized protein)
- CG33958 (uncharacterized protein)
- CG34357 (uncharacterized protein)
- CG42637 (uncharacterized protein)
- Gyc32E (Guanylyl cyclase at 32E)
- Gyc76C (Guanylyl cyclase at 76C)
- Gyc88E (Guanylyl cyclase at 88E)
- Gyc89Da (Guanylyl cyclase at 89Da)
- Gyc89Db (Guanylyl cyclase at 89Db)
- Gycalpha99B (Guanylyl cyclase alpha-subunit at 99B)
- Gycbeta100B (Guanylyl cyclase beta-subunit at 100B)

Adenylate cyclases (AC) (13):
- ACXB (Adenylyl cyclase X B)
- Ac78C (Adenylyl cyclase 78C)
- Ac76E (Adenylyl cyclase 76E)
- CG43373 (uncharacterized protein)
- Ac3 (Adenylate cyclase 3)
- CG32305 (uncharacterized protein)
- Ac13E (Adenylyl cyclase 13E)
- ACXE (Adenylyl cyclase X E)
- CG32301 (uncharacterized protein)
- ACXA (Adenylyl cyclase X A)
- ACXD (Adenylyl cyclase X D)
- ACXC (Adenylyl cyclase X C)
- rut (rutabaga)

Trna-intron lyases (TRNAIE) (2):
- Tsen2 (tRNA splicing endonuclease subunit 2)
- Tsen34 (tRNA splicing endonuclease subunit 34)

Unclassified phosphorus-oxygen lyases (POLYA-U) (2):
- RNaseX25 (Ribonuclease X25)
- Mocs1 (Molybdenum cofactor synthesis 1)

Gene group: Phosphorus-oxygen lyases (POLYA)
Identifier: FBgg0000827
Parent terms: subgroup of Lyases (LYA)
Child terms with annotated genes: Guanylate cyclases (GC) (13); Adenylate cyclases (AC) (13); Trna-intron lyases (TRNAIE) (2); Unclassified phosphorus-oxygen lyases (POLYA-U) (2)
